# Kartagener syndrome

Organism: Rattus norvegicus
Source: Rat Genome Database disease ontology annotations
Evidence codes: ISO sequence orthology; ISS sequence or structural similarity

A primary ciliary dyskinesia that is characterized by sinusitis, bronchiectasis and situs inversus with dextrocardia resulting from dysfunction of the cilia during embryologic development.

Genes annotated directly (14):
- Ccdc40 (coiled-coil domain 40 molecular ruler complex subunit): ISO from ClinVar PMID:16199547; ISO from CTD PMID:21131974
- Dnaaf19 (dynein axonemal assembly factor 19): ISO from CTD PMID:22581229
- Dnaaf2 (dynein, axonemal, assembly factor 2): ISO from ClinVar PMID:24498942
- Dnaaf3 (dynein, axonemal, assembly factor 3): ISO from CTD PMID:22387996; ISS from MouseDO
- Dnaaf4 (dynein axonemal assembly factor 4): ISO from CTD PMID:23872636
- Dnah11 (dynein, axonemal, heavy chain 11): ISS from MouseDO | susceptibility, ISO PMID:12142464
- Dnah5 (dynein, axonemal, heavy chain 5): ISO from ClinVar PMID:11788826; ISS from MouseDO | susceptibility, ISO PMID:11788826
- Dnai1 (dynein, axonemal, intermediate chain 1): ISO from ClinVar PMID:11713099; ISO from CTD PMID:19675306; ISS from MouseDO | susceptibility, ISO PMID:11231901
- Drc1 (dynein regulatory complex subunit 1): ISO from CTD PMID:23354437; ISO from ClinVar PMID:25741868; ISS from MouseDO
- Kcnn4 (potassium calcium-activated channel subfamily N member 4): ISO from ClinVar PMID:25741868
- Mbl2 (mannose binding lectin 2): severity, ISO PMID:24753481
- Rsph1 (radial spoke head component 1): ISO from ClinVar PMID:23993197
- Rsph4a (radial spoke head component 4A): ISO from ClinVar PMID:24824133
- Spag1 (sperm associated antigen 1): ISO from ClinVar PMID:24055112

Genes annotated directly: ISS from MouseDO (9):
- Dnai2 (dynein, axonemal, intermediate chain 2)
- Ap1b1 (adaptor related protein complex 1 subunit beta 1)
- Ccdc39 (coiled-coil domain 39 molecular ruler complex subunit)
- Odad3 (outer dynein arm docking complex subunit 3)
- Daw1 (dynein assembly factor with WD repeats 1)
- Foxj1 (forkhead box J1)
- Ciroz (ciliated left-right organizer protein containing ZP-N domains)
- Odad2 (outer dynein arm docking complex subunit 2)
- Slit2 (slit guidance ligand 2)

Identifier: DOID:0050144
Synonyms: dextrocardia, bronchiectasis, and sinusitis; immotile cilia syndrome, Kartagener type; Kartagener's syndrome; Kartagener's Triad; Kartageners syndrome; Kartageners triad
Parent terms: is a Respiratory System Abnormalities; is a primary ciliary dyskinesia; is a bronchiectasis; is a dextrocardia
